negative regulation of retrograde transport, endosome to Golgi
Macaca mulatta, Gene Ontology annotations

Any process that stops, prevents or reduces the frequency, rate or extent of retrograde transport, endosome to Golgi.

Identifier: GO:1905280
Synonyms: down regulation of retrograde (endosome to Golgi) transport; down regulation of retrograde transport, endosome to Golgi; down-regulation of retrograde (endosome to Golgi) transport; down-regulation of retrograde transport, endosome to Golgi; downregulation of retrograde (endosome to Golgi) transport; downregulation of retrograde transport, endosome to Golgi
Parent terms: is a negative regulation of intracellular transport; is a regulation of retrograde transport, endosome to Golgi
Regulates: negatively regulates retrograde transport, endosome to Golgi
Aspect: biological process
Evidence codes: IEA electronic annotation

Genes annotated directly (1):
- ARFIP1 (ADP ribosylation factor interacting protein 1): involved in, IEA
